Organism: Mus musculus
Source: miEAA, miRTarBase mature

microRNAs (1):
- mmu-let-7b-5p

microRNA set: Zfp740
